Organism: Homo sapiens
Source: miEAA, miRTarBase mature

microRNAs (2):
hsa-let-7b-5p hsa-miR-375-3p

microRNA set: GFM2
